Radial scar
Homo sapiens, DisGeNET, all sources

UMLS: C1297883
Class: Acquired Abnormality

Score below 0.1, mostly text-mined (10):
- ADH1B (alcohol dehydrogenase 1B (class I), beta polypeptide)
- ADH4 (alcohol dehydrogenase 4 (class II), pi polypeptide)
- AVP (arginine vasopressin)
- COX8A (cytochrome c oxidase subunit 8A)
- FN1 (fibronectin 1)
- PIK3CA (phosphatidylinositol-4,5-bisphosphate 3-kinase catalytic subunit alpha)
- THBS1 (thrombospondin 1)
- VEGFA (vascular endothelial growth factor A)
- MEPE (matrix extracellular phosphoglycoprotein)
- NDUFS7 (NADH:ubiquinone oxidoreductase core subunit S7)
